Organism: Xenopus tropicalis
Source: Alliance of Genome Resources disease annotations
Evidence codes: IEA electronic annotation

Associated genes (1):
- c8b (complement C8 beta chain): implicated via orthology, IEA based on C8B (Hsa)

Disease: type II complement component 8 deficiency
A complement deficiency that is characterized by deficiency of the beta subunit of complement protein 8, which causes increased susceptibility to recurrent bacterial infections, especially to Neisseria meningitidis, and has material basis in autosomal recessive inheritance of mutation in the C8B gene, which produces the beta subunit of complement component 8 important in forming membrane attack complexes.
Identifier: DOID:0060302
Synonyms: C8B deficiency; C8 BETA DEFICIENCY; C8B-RELATED CONDITION; C8D2; C8 deficiency type II; complement component 8B deficiency
Parent terms: is a hypersensitivity reaction type III disease; is a complement deficiency
